PLCG2 (Homo sapiens): relations recorded in MSigDB transcription factor motif sets

PLCG2 has its expression controlled by ARNT; MAX; MYC; NR1H4; POU3F1.